GO term: germ-line sex determination
Species: Mus musculus
Database: Gene Ontology annotations
Description: The determination of sex and sexual phenotype in an organism's germ line.
Identifier: GO:0018992
Parent terms: is a sex determination; part of multicellular organism development
Child terms with annotated genes: primary sex determination, germ-line (2); male germ-line sex determination (2)
Aspect: biological process
Evidence codes: IMP mutant phenotype

Genes annotated directly (1):
- Tmem184a (transmembrane protein 184a): acts upstream of or within, IMP PMID:18321981

Further genes annotated to more specific terms (2):
Map3k4, Sox9
